synaptic vesicle recycling
Rattus norvegicus, Gene Ontology annotations

The trafficking of synaptic vesicles from the pre-synaptic membrane so the vesicle can dock and prime for another round of exocytosis and neurotransmitter release. Recycling occurs after synaptic vesicle exocytosis, and is necessary to replenish presynaptic vesicle pools, sustain transmitter release and preserve the structural integrity of the presynaptic membrane. Recycling can occur following transient fusion with the presynaptic membrane (kiss and run), or via endocytosis of presynaptic membrane.

Identifier: GO:0036465
Parent terms: is a transport; is a establishment of localization in cell; part of synaptic vesicle cycle
Child terms with annotated genes: synaptic vesicle recycling via endosome (10); synaptic vesicle endocytosis (58)
Aspect: biological process
Evidence codes: IBA biological aspect of ancestor; IMP mutant phenotype; ISO sequence orthology; ISS sequence or structural similarity

Genes annotated directly (8):
- Git1 (GIT ArfGAP 1): involved in, IBA
- Syt1 (synaptotagmin 1): involved in, IMP PMID:25705886
- Git2 (GIT ArfGAP 2): involved in, IBA
- Synj1 (synaptojanin 1): involved in, ISS; ISO
- Ap1s2 (adaptor related protein complex 1 subunit sigma 2): acts upstream of or within, ISO
- Rab3a (RAB3A, member RAS oncogene family): involved in, IMP (occurs in hippocampal neuron) PMID:16141272
- Syt7 (synaptotagmin 7): involved in, ISS; ISO
- Otof (otoferlin): involved in, IBA

Genes annotated directly: involved in, ISO (4):
Sh3gl1 Rab5a Dnajc6 Rab5al1

Further genes annotated to more specific terms (58):
- Amph (amphiphysin)
- Ap1g1 (adaptor related protein complex 1 subunit gamma 1)
- Ap2a1 (adaptor related protein complex 2 subunit alpha 1)
- Ap2a2 (adaptor related protein complex 2 subunit alpha 2)
- Ap2b1 (adaptor related protein complex 2 subunit beta 1)
- Ap2m1 (adaptor related protein complex 2 subunit mu 1)
- Ap2s1 (adaptor related protein complex 2 subunit sigma 1)
- Ap3b2 (adaptor related protein complex 3 subunit beta 2)
- Ap3d1 (adaptor related protein complex 3 subunit delta 1)
- Ap3m2 (adaptor related protein complex 3 subunit mu 2)
- Arf6 (ARF GTPase 6)
- Atp8a1 (ATPase phospholipid transporting 8A1)
- Bcl2l1 (Bcl2-like 1)
- Bin1 (bridging integrator 1)
- Bloc1s6 (biogenesis of lysosomal organelles complex 1 subunit 6)
- Btbd8 (BTB domain containing 8)
- Canx (calnexin)
- Capn2 (calpain 2)
- Cd24 (CD24 molecule)
- Cdk5 (cyclin-dependent kinase 5)
- Clta (clathrin, light chain A)
- Cltb (clathrin, light chain B)
- Cltc (clathrin heavy chain)
- Ctbp1 (C-terminal binding protein 1)
- Dennd1a (DENN domain containing 1A)
- Diaph1 (diaphanous-related formin 1)
- Dnm1 (dynamin 1)
- Dnm1l (dynamin 1-like)
- Dnm2 (dynamin 2)
- Dnm3 (dynamin 3)
- Eps15l1 (epidermal growth factor receptor pathway substrate 15-like 1)
- Fcho1 (FCH and mu domain containing endocytic adaptor 1)
- Fcho2 (FCH and mu domain containing endocytic adaptor 2)
- Grn (granulin precursor)
- Itsn1 (intersectin 1)
- Mx1 (MX dynamin like GTPase 1)
- Mx2 (MX dynamin like GTPase 2)
- Myo5b (myosin Vb)
- Nlgn3 (neuroligin 3)
- Ophn1 (oligophrenin 1)
- Pacsin1 (protein kinase C and casein kinase substrate in neurons 1)
- Picalm (phosphatidylinositol binding clathrin assembly protein)
- Pik3c3 (phosphatidylinositol 3-kinase, catalytic subunit type 3)
- Rab27b (RAB27B, member RAS oncogene family)
- Rab7a (RAB7A, member RAS oncogene family)
- Scrib (scribble planar cell polarity protein)
- Sgip1 (SH3GL interacting endocytic adaptor 1)
- Sh3gl2 (SH3 domain containing GRB2 like 2, endophilin A1)
- Snap91 (synaptosome associated protein 91)
- Snca (synuclein alpha)
- Sncb (synuclein, beta)
- Sncg (synuclein, gamma)
- Ston1 (stonin 1)
- Ston2 (stonin 2)
- Stx1a (syntaxin 1A)
- Synj2 (synaptojanin 2)
- Tbc1d24 (TBC1 domain family, member 24)
- Vamp2 (vesicle-associated membrane protein 2)
